Rc3h2
Mus musculus, miEAA, miRTarBase mature

microRNAs (8):
- mmu-miR-1264-3p
- mmu-miR-1192
- mmu-miR-30e-5p
- mmu-miR-323-3p
- mmu-miR-495-3p
- mmu-miR-7b-5p
- mmu-miR-324-3p
- mmu-miR-421-3p
